Organism: Homo sapiens
Source: Harmonizome dataset GDSC Cell Line Gene Expression Profiles
Set type: cell line
Association: gene-cell line associations by differential expression of gene across cell lines
Measurement: gene expression by microarray

High expression (106):
TPPP, TNFAIP1, THBS3, PTGIS, CCDC91, CRIP2, MED21, ANGPTL2, POLDIP2, ERGIC2, RASSF8, LRRC47, TNXB, PALMD, ZFP64, EPPK1, DPM1, PCSK5, IFT20, SOS1, AGO1, BCAT1, SFMBT1, NFS1, SDF2,
TMEM43, RRAD, ZDHHC11, NKIRAS2, ITPR2, AXIN1, LSM14A, SLC9A8, USF2, BAGE, SMPDL3A, SMAD7, CNTNAP3B, TOR1B, AQP1, FBXO2, MMD, FOXL2, MAGEA11, SP2, FBLN2, ALPP, KRAS, PTGDS, CEBPG,
CSNK1G3, ERAL1, RARRES1, IPO8, CCN3, ANKRD27, VANGL1, EIF4G3, DNAI7, HOXC13, MAPKBP1, ABCA1, DDX49, SLC12A5, PPIC, AP3S1, PIGT, BLTP2, SOCS6, MAOB, SPATA2, NECAP2, UNC119, CSE1L, CRIP1,
RIPK4, CD38, TBC1D9, PDE8B, ATXN3, DPM2, CBLL1, FLOT2, DDX27, REXO4, SARM1, HSPG2, CA5B, KCTD15, ITIH5, QSER1, PNMT, ADSS2, MRPS22, TXNRD2, MTRR, SUPT6H, KLK7, PDCD2, SPTLC1,
GAR1, ATOSB, IGF2, PPP2CA, SOHLH2, ISCA1

Low expression (395):
NEU1, HSD17B8, HSD11B1, KIR3DL3, H2BC14, TTTY2, FRMD4A, SOD3, H4C2, VN1R1, B3GALT2, PTGER1, CYP7A1, ANXA10, SERF2, PDX1, NAT2, SLC38A3, EPPIN, KNL1, PRELP, SNHG14, DKK4, SAFB, ADAM18,
CD1E, KIR2DS5, SLC26A3, SCUBE3, FSCN3, MTMR4, CADPS, GNA14, RUNX2, HBBP1, LILRA2, CCL18, KIR2DL1, PIK3C2G, EVC, H4C13, PGR, CES1, KRT35, KRT33A, EFR3B, DPPA4, IDH2, NLRP2, MMP26,
NIN, RHO, KCNQ1DN, GSTA3, LPAL2, SFRP1, SLC14A2, IFNA5, MYH11, HAL, UQCR10, SHBG, LRRC17, MYOZ3, FMO3, BTC, CNTN2, RHAG, CSF3R, IL12B, FLJ13224, HIGD1B, MMP19, TGM5, BMPR1B,
TAAR3P, HBB, CXCR5, H2BC13, CD6, SIRPB1, PRDX3, LECT2, HTN1, CYP2C9, UMOD, KLHDC8A, GC, PLA2G2E, PCDHB11, XPNPEP2, CACNG1, HCG9, GABRB1, SLC6A1, P2RY10, HNF4G, NUDT3, SELP, IL1RN,
AIF1, HTR6, E2F2, SMG7-AS1, HBZ, ERBB4, SLC6A2, NRAP, BLK, BTNL2, TTC22, TULP1, MPPED1, GJD2, PGM5, CELP, TRIM10, KRT37, KRT24, RBMY2FP, SFRP4, PPBPP2, HCRT, BTK, CALM3,
FHL5, NDUFB8, SERPINC1, NSG2, SPIN2A, ODF1, ARHGAP15, SIX5, ARTN, RHCE, CORIN, ATP4B, PRL, HIVEP3, CHIT1, DPEP1, KIF5C, CSN2, SLC44A4, ARID5A, ZNF267, MSH4, CLEC2D, UNC5C, OMP,
KRT85, CHD9, TNF, SH2D3C, CYLC2, CD3E, LIN7A, ACTL7B, JCHAIN, FAT2, BNC1, IGSF6, ATP4A, TRAC, GK, CLDN14, TNFSF11, TPSD1, SSTR3, FSHR, MMP20, RDH8, OTOF, REG1B, MGC40069,
SLC12A1, AFF3, NRIP2, NOX5, SREBF2, JMJD6, GDNF, OR10H2, MAGEB4, SUMO2, CHRNB4, PRDM16, USH2A, CA10, GYS2, SOX1, TESMIN, TM4SF4, PPIF, CNGA3, TLE6, PTPRT, SERPINA6, HAVCR1, ARHGAP28,
SLC22A11, LTA, GUCY1B1, HLA-DQA1, PFKFB4, EYA1, CHAD, PPY2P, ANGEL1, ANGPTL3, KCTD2, ADRA1B, ABCB9, GPR52, PPY, MYOD1, PCDHA5, GGT5, BRD1, SCN10A, LY6H, DPT, CACNA1F, CYSLTR1, CEACAM5,
SCN2B, SST, ZNF835, DLK1, TAOK1, P4HA1, OR3A1, ADCY8, TF, ADGRL4, ALOX15, FAM110D, CYP2F1, PYGM, GFRA3, PSG7, TSPO2, GLRA2, CELA2B, BFSP2, CABP2, SLC22A3, TNFRSF17, DLG3, PRSS21,
SGSM3, ADAM28, SDK1, SLC6A7, KIR2DS1, IL16, KIR2DL3, CALB1, S1PR4, UBASH3A, ZNF221, NECTIN1, CYP2B6, RPS2, H2BC3, SNRPC, ACRV1, IFFO1, BTN1A1, ASCL1, ALX3, TMPRSS4, SCGB1D2, SNTG2, APAF1,
LST1, RASAL1, FABP1, CHAT, PFKFB1, ITGA4, TSPOAP1, CD28, STK32B, KIAA1661, MMRN1, ARSF, CUX2, POU6F1, CST1, SIGLEC9, ARIH1, PTPRN, TNFSF14, MSTO1, SELE, SLC13A4, PCDHA6, MCHR1, EXOSC1,
RPS15, MUSK, CRYBB2, GDF2, REG1A, CIAO3, MMP10, ALAS2, OR1A2, CMTM8, DNMT3L, COIL, OR2J2, FGF20, HAO1, RFTN1, TTYH1, CAPN11, GPN1, S100G, NME8, TFF3, CDX4, ARG2, ADRB1,
KRT38, ZPBP, DNALI1, PLA1A, IL17A, GPR162, SLC22A8, ZFY, DKKL1, TIMM9, ESR2, SLC5A6, ZDHHC6, UPK3A, MT4, ALDOC, CRLF2, HCRTR1, TNNI2, ARHGAP19, BPIFA1, TP73, FMOD, HHLA2, CDH9,
PKD2L2, FABP4, SNRPG, GALNT14, ATP2B3, OR7A5, RPGRIP1, BBS4, IPCEF1, DOCK2, ARAP1, COLEC11, TM2D3, SPDEF, CIDEA, KCNC4, RPS10, GRIA2, ABCB1, KISS1, STAP1, MDFI, FN3K, TNS4, IFNA21,
SERPINB13, ABCB11, LRRC19, MAP3K10, CRP, RIC3, TRPC7, ADA2, GRB14, TRAPPC2L, CEACAM8, GPR45, HSF4, SEC13, TMPRSS6, TREX2, B3GALT5, CCR6, NCAPH2, RNF19A

Gene set: MKN1
A immortal human stomach-derived cell line cell that has the characteristics: Potentially differentiatable to both direction of adenomatous and squamous epithelial cells. (Cell Line Ontology, CLO_0050804)
